neuroblast delamination
Xenopus tropicalis, Gene Ontology annotations

The negative regulation of cell adhesion process in which a neuroblast splits off of a neurectodermal sheet.

Identifier: GO:0060234
Parent terms: is a delamination
Aspect: biological process
Evidence codes: IBA biological aspect of ancestor

Genes annotated directly (1):
- akna (AT-hook transcription factor): involved in, IBA
